# regulation of growth hormone secretion

Organism: Gallus gallus
Source: Gene Ontology annotations
Aspect: biological process
Evidence codes: IEA electronic annotation

Any process that modulates the frequency, rate or extent of the regulated release of growth hormone from a cell.

Genes annotated directly (1):
- CHD7 (chromodomain helicase DNA binding protein 7): involved in, IEA

Further genes annotated to more specific terms (3):
- ADCYAP1 (adenylate cyclase activating polypeptide 1)
- GHRL (ghrelin/obestatin prepropeptide)
- SELENOT (selenoprotein T)

Identifier: GO:0060123
Parent terms: is a regulation of peptide hormone secretion
Regulates: regulates growth hormone secretion
Child terms with annotated genes: positive regulation of growth hormone secretion (3)
